Organism: Mus musculus
Source: Gene Ontology annotations (part 2 of 2)
Aspect: cellular component
Evidence codes: EXP inferred from experiment; IBA biological aspect of ancestor; IDA direct assay; IEA electronic annotation; IMP mutant phenotype; IPI physical interaction; ISA sequence alignment; ISO sequence orthology; ISS sequence or structural similarity; NAS non-traceable author statement; TAS traceable author statement

Genes annotated directly, continued:
- Fzd3: located in, EXP PMID:16495441; IDA (part of cochlear inner hair cell) PMID:20016102; IEA
- Tmem114 (transmembrane protein 114): is active in, IBA | located in, IDA PMID:21276448; EXP PMID:21689651; IEA
- Slc46a1: located in, IDA PMID:16143108; IEA; ISO
- Slc7a8: located in, IDA (part of choroid plexus epithelial cell) PMID:32046769
- Nherf1: is active in, IBA | located in, IDA PMID:12169661; IDA (part of ependyma; part of ependymal cell; part of brain; part of choroid plexus) PMID:25775275; IEA; ISO
- Podxl: is active in, IBA | located in, IDA PMID:17311105; IEA; ISO
- Slc30a5: located in, ISO; ISO PMID:11937503
- Slc2a1: is active in, IBA | located in, IDA (part of yolk sac) PMID:19841136; IDA (part of vasculature of brain; part of brain microvascular endothelial cell) PMID:23202918; ISO; IEA
- Slc39a8: located in, IDA PMID:16638970; IDA PMID:17108009; IDA PMID:28481222; IEA; 1 more
- Tjp1: located in, IDA (part of neural stem cell; part of brain) PMID:21947081
- Shroom3: is active in, IBA | located in, IDA (part of epithelial cell; part of cerebral cortex) PMID:15037549; EXP PMID:22493320; IEA
- Slc16a2: located in, IDA (part of choroid plexus epithelial cell) PMID:18687783; IDA PMID:18687783; IEA; ISO
- Atp6v1b2 (ATPase, H+ transporting, lysosomal V1 subunit B2): is active in, IBA | located in, EXP PMID:15013950; EXP PMID:16174750; EXP PMID:17898041; IDA PMID:22245629; 3 more
- Trpm6: is active in, IBA | located in, IDA PMID:14576148; ISS; IEA; ISO
- Sapcd2: located in, EXP PMID:26766442; IEA
- Prkcz: located in, IDA (part of intestinal epithelial cell; part of intestine epithelium) PMID:20551175; IEA
- Itgb3 (integrin beta 3): located in, IDA (part of luminal cell of prostate epithelium) PMID:16216233; ISO; IEA
- Atp1b1: located in, IDA PMID:21705333; ISS; IEA; ISO
- Ctsb: located in, EXP PMID:12782676; IEA; ISO
- Pkhd1 (polycystic kidney and hepatic disease 1): located in, IDA PMID:18202188; IEA; ISO
- Rab27b (RAB27B, member RAS oncogene family): is active in, IBA | located in, ISO; IEA
- Aqp5: is active in, IBA | located in, EXP PMID:10400615; IDA (part of epithelial cell of lung) PMID:11707570; EXP PMID:12042359; EXP PMID:16571723; 4 more
- Slc17a4: is active in, IBA | located in, IDA PMID:22460716; IEA; ISO
- Il10ra (interleukin 10 receptor, alpha): is active in, IEA; ISO
- Slc5a12: located in, EXP PMID:16873376; EXP PMID:17692818; ISS; IEA; 1 more
- Kcnma1: located in, IDA (part of cochlear inner hair cell; part of organ of Corti) PMID:17135251; ISO
- Zmynd10: located in, IDA PMID:29601588; IEA
- Stk39: is active in, IDA PMID:31736353 | located in, IDA PMID:12386165; EXP PMID:14563843; IEA
- Tmem174 (transmembrane protein 174): located in, IDA PMID:35428804; IEA; ISO
- Enpep: located in, IDA (part of columnar/cuboidal epithelial cell; part of mature renal corpuscle) PMID:16286663; IDA (part of podocyte; part of mature renal corpuscle) PMID:16286663; IEA
- Wdpcp: colocalizes with, ISS
- Aqp1: located in, IDA PMID:16133142; IDA (part of columnar/cuboidal epithelial cell; part of gallbladder epithelium) PMID:19179619; IDA PMID:21705333; IDA (part of cardiac blood vessel endothelial cell; part of coronary capillary) PMID:23238222; 2 more
- Slc7a13 (solute carrier family 7, (cationic amino acid transporter, y+ system) member 13): is active in, IDA PMID:26739563; IPI with Slc3a1 PMID:26739563 | located in, IEA
- Stxbp2: located in, IDA PMID:10469351; IDA PMID:18505797; ISO

Genes annotated directly: located in, ISO (86):
- Akap7 (A kinase anchor protein 7)
- Anxa6 (annexin A6)
- Ap2a1 (adaptor-related protein complex 2, alpha 1 subunit)
- Atp2b1
- Atp6ap2 (ATPase, H+ transporting, lysosomal accessory protein 2)
- Atp6v0d1 (ATPase, H+ transporting, lysosomal V0 subunit D1)
- Atp7a (ATPase, copper transporting, alpha polypeptide)
- Birc5 (baculoviral IAP repeat-containing 5)
- Bmpr2 (bone morphogenetic protein receptor type 2)
- Ca12 (carbonic anhydrase 12)
- Ca14 (carbonic anhydrase 14)
- Cacna1d (calcium channel, voltage-dependent, L type, alpha 1D subunit)
- Cacnb3 (calcium channel, voltage-dependent, beta 3 subunit)
- Cav1 (caveolin 1, caveolae protein)
- Cd55 (CD55 molecule, decay accelerating factor for complement)
- Cd55b (CD55 molecule, decay accelerating factor for complement B)
- Cd81 (CD81 antigen)
- Ceacam2 (CEA cell adhesion molecule 2)
- Clcn3 (chloride channel, voltage-sensitive 3)
- Clcnka (chloride channel, voltage-sensitive Ka)
- Cripto (cripto, EGF-CFC family member)
- Ctnnb1 (catenin beta 1)
- Cyp4a10 (cytochrome P450, family 4, subfamily a, polypeptide 10)
- Cyp4a12a (cytochrome P450, family 4, subfamily a, polypeptide 12a)
- Cyp4a12b (cytochrome P450, family 4, subfamily a, polypeptide 12B)
- Cyp4a14 (cytochrome P450, family 4, subfamily a, polypeptide 14)
- Cyp4a29 (cytochrome P450, family 4, subfamily a, polypeptide 29)
- Cyp4a30b (cytochrome P450, family 4, subfamily a, polypeptide 30b)
- Cyp4a31 (cytochrome P450, family 4, subfamily a, polypeptide 31)
- Cyp4a32 (cytochrome P450, family 4, subfamily a, polypeptide 32)
- Cyp4f14 (cytochrome P450, family 4, subfamily f, polypeptide 14)
- Cyp4f15 (cytochrome P450, family 4, subfamily f, polypeptide 15)
- Cyp4f40 (cytochrome P450, family 4, subfamily f, polypeptide 40)
- Dsg1a (desmoglein 1 alpha)
- Dsg1b (desmoglein 1 beta)
- Dsg1c (desmoglein 1 gamma)
- Dsg2 (desmoglein 2)
- Egfr (epidermal growth factor receptor)
- Fas (Fas cell surface death receptor)
- Gjb6 (gap junction protein, beta 6)
- Gm2a (GM2 ganglioside activator protein)
- Grk2 (G protein-coupled receptor kinase 2)
- Havcr1 (hepatitis A virus cellular receptor 1)
- Hsp90ab1 (heat shock protein 90 alpha (cytosolic), class B member 1)
- Hspa1a (heat shock protein family A (Hsp70) member 1A)
- Hspa1b (heat shock protein family A (Hsp70) member 1B)
- Il18 (interleukin 18)
- Il6ra (interleukin 6 receptor, alpha)
- Itpr3 (inositol 1,4,5-triphosphate receptor 3)
- Kcna1 (potassium voltage-gated channel, shaker-related subfamily, member 1)
- Kcne4 (potassium voltage-gated channel, Isk-related subfamily, gene 4)
- Kcnj10 (potassium inwardly-rectifying channel, subfamily J, member 10)
- Kcnk2 (potassium channel, subfamily K, member 2)
- Kcnn4 (potassium intermediate/small conductance calcium-activated channel, subfamily N, member 4)
- Kiss1 (KiSS-1 metastasis-suppressor)
- Lmo7 (LIM domain only 7)
- Mtdh (metadherin)
- Muc13 (mucin 13, epithelial transmembrane)
- Muc4 (mucin 4)
- Myh9 (myosin, heavy polypeptide 9, non-muscle)
- Myrip (myosin VIIA and Rab interacting protein)
- Nox4 (NADPH oxidase 4)
- Nrg1 (neuregulin 1)
- Osmr (oncostatin M receptor)
- Oxtr (oxytocin receptor)
- P2ry2 (purinergic receptor P2Y, G-protein coupled 2)
- P2ry4 (pyrimidinergic receptor P2Y, G-protein coupled, 4)
- P2ry6 (pyrimidinergic receptor P2Y, G-protein coupled, 6)
- Pdia3 (protein disulfide isomerase associated 3)
- Pld1 (phospholipase D1)
- Plec (plectin)
- Prkaa2 (protein kinase, AMP-activated, alpha 2 catalytic subunit)
- Prkab2 (protein kinase, AMP-activated, beta 2 non-catalytic subunit)
- Pten (phosphatase and tensin homolog)
- Pth1r (parathyroid hormone 1 receptor)
- Rab14 (RAB14, member RAS oncogene family)
- Rapgef4 (Rap guanine nucleotide exchange factor (GEF) 4)
- Slc47a2 (solute carrier family 47, member 2)
- Slc5a7 (solute carrier family 5 (choline transporter), member 7)
- Stx4a (syntaxin 4A (placental))
- Sytl4 (synaptotagmin-like 4)
- Tcirg1 (T cell, immune regulator 1, ATPase, H+ transporting, lysosomal V0 protein A3)
- Tek (TEK receptor tyrosine kinase)
- Tgfbr1 (transforming growth factor, beta receptor I)
- Tnik (TRAF2 and NCK interacting kinase)
- Vamp3 (vesicle-associated membrane protein 3)

Genes annotated directly: located in, IEA; ISO (27):
Sorbs2, Adam17, Npc1l1, Thy1, Tlr9, Slc6a9, Slc4a11, Ager, Cspg4, Duox2, Cblif, Pfkm, Slc60a2c, Trf, Slc16a8, Mgam, Rdx, Abcc1, Slc6a6, Lct, Stk26, Sipa1l3, Gnas, Slc16a3, Slc52a3,
Sis, Dpp4

Genes annotated directly: is active in, IBA | located in, ISS; IEA; ISO (13):
Abcb1b, Slc23a1, Slc3a2, Slc15a1, Pdpn, Pllp, Slc4a2, Slc15a2, Abcb11, Slco2b1, Gpr143, Bst2, Slc17a1

Genes annotated directly: located in, ISO; IEA (22):
- Igfbp2 (insulin-like growth factor binding protein 2)
- Cyba (cytochrome b-245, alpha polypeptide)
- Eps15 (EGFR pathway substrate 15)
- Hsp90aa1 (heat shock protein 90, alpha (cytosolic), class A member 1)
- Cd9 (CD9 antigen)
- Ca4 (carbonic anhydrase 4)
- Gnat3 (G protein subunit alpha transducin 3)
- P2ry1 (purinergic receptor P2Y, G-protein coupled 1)
- Cldn4 (claudin 4)
- Prkaa1 (protein kinase, AMP-activated, alpha 1 catalytic subunit)
- Slc22a8 (solute carrier family 22 (organic anion transporter), member 8)
- Aspm (abnormal spindle microtubule assembly)
- Casr (calcium-sensing receptor)
- Lzts1 (leucine zipper, putative tumor suppressor 1)
- Trpa1 (transient receptor potential cation channel, subfamily A, member 1)
- Gnat1 (G protein subunit alpha transducin 1)
- Abcc6 (ATP-binding cassette, sub-family C member 6)
- Kcnb1 (potassium voltage gated channel, Shab-related subfamily, member 1)
- Pappa2 (pappalysin 2)
- Slc7a1 (solute carrier family 7 (cationic amino acid transporter, y+ system), member 1)
- Stc1 (stanniocalcin 1)
- Ddr2 (discoidin domain receptor family, member 2)

Genes annotated directly: located in, IEA (11):
Cdc50a Slc1a5 Bltp1 Dcxr Pdzk1ip1 Rrh Pde4d Muc20 Slc7a12 Mfrp Clca4a

Genes annotated directly: located in, ISS; IEA; ISO (59):
- Slc5a11 (solute carrier family 5 (sodium/glucose cotransporter), member 11)
- Slc7a5 (solute carrier family 7 (cationic amino acid transporter, y+ system), member 5)
- Slc29a2 (solute carrier family 29 (nucleoside transporters), member 2)
- Dpep1 (dipeptidase 1)
- Cybrd1 (cytochrome b reductase 1)
- P2rx2 (purinergic receptor P2X, ligand-gated ion channel, 2)
- Slc11a2 (solute carrier family 11 (proton-coupled divalent metal ion transporters), member 2)
- Spef1 (sperm flagellar 1)
- Hyal2 (hyaluronoglucosaminidase 2)
- Slc44a4 (solute carrier family 44, member 4)
- Fxyd1 (FXYD domain-containing ion transport regulator 1)
- Slc4a10 (solute carrier family 4, sodium bicarbonate cotransporter-like, member 10)
- Slc67a1 (solute carrier family 67 member 1)
- Slc2a7 (solute carrier family 2 (facilitated glucose transporter), member 7)
- Slc29a1 (solute carrier family 29 (nucleoside transporters), member 1)
- Arhgef18 (Rho/Rac guanine nucleotide exchange factor 18)
- Slc20a2 (solute carrier family 20, member 2)
- Slc28a1 (solute carrier family 28 (sodium-coupled nucleoside transporter), member 1)
- Kcnc2 (potassium voltage gated channel, Shaw-related subfamily, member 2)
- Atp1b3 (ATPase, Na+/K+ transporting, beta 3 polypeptide)
- Duox1 (dual oxidase 1)
- Naaladl1 (N-acetylated alpha-linked acidic dipeptidase-like 1)
- Slc26a3 (solute carrier family 26, member 3)
- Slc39a6 (solute carrier family 39 (metal ion transporter), member 6)
- Slc26a2 (solute carrier family 26 (sulfate transporter), member 2)
- Shank2 (SH3 and multiple ankyrin repeat domains 2)
- Gabrp (gamma-aminobutyric acid type A receptor subunit pi)
- Slc22a13 (solute carrier family 22 (organic cation transporter), member 13)
- Ajap1 (adherens junction associated protein 1)
- Slc13a1 (solute carrier family 13 (sodium/sulfate symporters), member 1)
- Atp4a (ATPase, H+/K+ exchanging, gastric, alpha polypeptide)
- Igsf5 (immunoglobulin superfamily, member 5)
- Duoxa1 (dual oxidase maturation factor 1)
- Slc16a1 (solute carrier family 16 (monocarboxylic acid transporters), member 1)
- Slc36a1 (solute carrier family 36 (proton/amino acid symporter), member 1)
- Slc26a7 (solute carrier family 26, member 7)
- Cdhr5 (cadherin-related family member 5)
- Ecrg4 (ECRG4 augurin precursor)
- Slc6a8 (solute carrier family 6 (neurotransmitter transporter, creatine), member 8)
- Nod1 (nucleotide-binding oligomerization domain containing 1)
- Plb1 (phospholipase B1)
- Folr1 (folate receptor alpha)
- Hvcn1 (hydrogen voltage-gated channel 1)
- Dlg1 (discs large MAGUK scaffold protein 1)
- Atp12a (ATPase, H+/K+ transporting, nongastric, alpha polypeptide)
- Slc13a2 (solute carrier family 13 (sodium-dependent dicarboxylate transporter), member 2)
- Slc43a1 (solute carrier family 43, member 1)
- Slc4a5 (solute carrier family 4, sodium bicarbonate cotransporter, member 5)
- Slco3a1 (solute carrier organic anion transporter family, member 3a1)
- Slc5a6 (solute carrier family 5 (sodium-dependent vitamin transporter), member 6)
- Plpp1 (phospholipid phosphatase 1)
- Slc7a9 (solute carrier family 7 (cationic amino acid transporter, y+ system), member 9)
- Cdhr2 (cadherin-related family member 2)
- Enpp3 (ectonucleotide pyrophosphatase/phosphodiesterase 3)
- Ace2 (angiotensin converting enzyme 2)
- Ahcyl1 (S-adenosylhomocysteine hydrolase-like 1)
- Duoxa2 (dual oxidase maturation factor 2)
- Patj (PATJ, crumbs cell polarity complex component)
- Slc4a8 (solute carrier family 4 (anion exchanger), member 8)

Genes annotated directly: located in, ISS; IEA (6):
Slc60a2a, Atp4b, Ceacam5, Prkg2, Cib1, Ajm1

Genes annotated directly: is active in, IBA (21):
- Mip (major intrinsic protein of lens fiber)
- Pard6a (par-6 family cell polarity regulator alpha)
- Slc12a6 (solute carrier family 12, member 6)
- Nherf4 (NHERF family PDZ scaffold protein 4)
- Slc12a7 (solute carrier family 12, member 7)
- Mall (mal, T cell differentiation protein-like)
- Slc12a8 (solute carrier family 12 (potassium/chloride transporters), member 8)
- BC034090 (cDNA sequence BC034090)
- Pard3b (par-3 family cell polarity regulator beta)
- Pard3 (par-3 family cell polarity regulator)
- Pard6g (par-6 family cell polarity regulator gamma)
- Abcb5 (ATP-binding cassette, sub-family B member 5)
- Marveld1 (MARVEL (membrane-associating) domain containing 1)
- Slc12a5 (solute carrier family 12, member 5)
- Slc12a9 (solute carrier family 12 (potassium/chloride transporters), member 9)
- Cmtm8 (CKLF-like MARVEL transmembrane domain containing 8)
- Slc12a4 (solute carrier family 12, member 4)
- Slc2a13 (solute carrier family 2 (facilitated glucose transporter), member 13)
- Ocel1 (occludin/ELL domain containing 1)
- Slc17a5 (solute carrier family 17 (anion/sugar transporter), member 5)
- Shroom1 (shroom family member 1)

Genes annotated directly: is active in, IBA | located in, IEA; ISO (5):
- Abcg3 (ATP binding cassette subfamily G member 3)
- Marveld2 (MARVEL (membrane-associating) domain containing 2)
- Rapgef2 (Rap guanine nucleotide exchange factor (GEF) 2)
- Rapgef6 (Rap guanine nucleotide exchange factor (GEF) 6)
- Slc23a2 (solute carrier family 23 (nucleobase transporters), member 2)

Genes annotated directly: located in, ISS; ISO (4):
Cd44, Cd34, Pdgfrb, Slc17a3

Shown not to apply (2):
- Numb (NUMB endocytic adaptor protein): located in, IDA PMID:17589506
- Slc12a6 : located in, IDA PMID:11246162

Complexes and other annotated entities (1):
- Cubam cobalamin uptake receptor complex: located in, NAS PMID:14576052

Further genes annotated to more specific terms (28):
- Slc7a11 (solute carrier family 7 (cationic amino acid transporter, y+ system), member 11)
- Slc38a1 (solute carrier family 38, member 1)
- Pemt (phosphatidylethanolamine N-methyltransferase)
- C2cd2l (C2 calcium-dependent domain containing 2-like)
- Pld2 (phospholipase D2)
- Slco1a5 (solute carrier organic anion transporter family, member 1a5)
- Pex19 (peroxisomal biogenesis factor 19)
- Itln1 (intelectin 1 (galactofuranose binding))
- Prkcb (protein kinase C, beta)
- Anpep (alanyl aminopeptidase, membrane)
- Slc28a2 (solute carrier family 28 (sodium-coupled nucleoside transporter), member 2)
- Pcmt1 (protein-L-isoaspartate (D-aspartate) O-methyltransferase 1)
- Cltrn (collectrin, amino acid transport regulator)
- Kcna5 (potassium voltage-gated channel, shaker-related subfamily, member 5)
- Drd5 (dopamine receptor D5)
- Slc28a3 (solute carrier family 28 (sodium-coupled nucleoside transporter), member 3)
- Slc27a4 (solute carrier family 27 (fatty acid transporter), member 4)
- Rapgef3 (Rap guanine nucleotide exchange factor (GEF) 3)
- B4galt1 (UDP-Gal:betaGlcNAc beta 1,4- galactosyltransferase, polypeptide 1)
- Gna12 (guanine nucleotide binding protein, alpha 12)
- Slc75a1 (solute carrier family 75 member 1)
- Gna13 (guanine nucleotide binding protein, alpha 13)
- Lima1 (LIM domain and actin binding 1)
- Pik3cb (phosphatidylinositol-4,5-bisphosphate 3-kinase catalytic subunit beta)
- Aqp7 (aquaporin 7)
- Ptger3 (prostaglandin E receptor 3 (subtype EP3))
- Ace (angiotensin I converting enzyme)
- Mttp (microsomal triglyceride transfer protein)

GO term: apical plasma membrane
The region of the plasma membrane located at the apical end of the cell.
Identifier: GO:0016324
Parent terms: is a plasma membrane region; part of apical part of cell
Child terms with annotated genes: brush border membrane (85); intracellular canaliculus (5); external side of apical plasma membrane (6); cytoplasmic side of apical plasma membrane (1); apical plasma membrane urothelial plaque (4); hinge region between urothelial plaques of apical plasma membrane (1)
